RGPD2 (Homo sapiens): relations recorded in curated interaction databases

RGPD2 interacts with ADARB1 (BioGRID) [PMID 32433965]; AP2B1 (BioGRID) [PMID 34079125]; ARID2 (BioGRID) [PMID 33961781]; B2M (IntAct/BioGRID) [PMID 28514442, 33961781]; BCL2 (BioGRID) [PMID 33961781]; BICD2 (BioGRID) [PMID 28718761, 33961781]; BRD7 (BioGRID) [PMID 33961781]; CDCA2 (BioGRID) [PMID 33961781]; CEP63 (BioGRID) [PMID 26638075]; CFTR (IntAct/BioGRID) [PMID 26618866]; CHRNB2 (BioGRID) [PMID 33961781]; CLRN2 (BioGRID) [PMID 33961781]; DGCR2 (BioGRID) [PMID 33961781]; DLGAP5 (BioGRID) [PMID 33961781]; EXOC3 (IntAct/BioGRID) [PMID 28514442, 33961781]; GLI2 (BioGRID) [PMID 35140242]; GOLGA1 (BioGRID) [PMID 34079125]; GSK3A (BioGRID) [PMID 36779422]; GSK3B (BioGRID) [PMID 36779422]; KIFC1 (BioGRID) [PMID 33961781]; KPNB1 (BioGRID) [PMID 33961781]; LATS1 (BioGRID) [PMID 34079125]; MCM2 (BioGRID) [PMID 25963833]; NEMP1 (IntAct/BioGRID) [PMID 28514442, 33961781]; NPIPB6 (BioGRID) [PMID 33961781].
RGPD2 interacts with NR3C1 (BioGRID) [PMID 31182584]; NTNG1 (BioGRID) [PMID 33961781]; NUP107 (BioGRID) [PMID 33961781]; NUP155 (BioGRID) [PMID 34079125]; NUP160 (BioGRID) [PMID 33961781]; NUP85 (BioGRID) [PMID 33961781]; NUP98 (BioGRID) [PMID 33961781]; NXF1 (BioGRID) [PMID 29395067]; PBRM1 (BioGRID) [PMID 33961781]; PDLIM7 (BioGRID) [PMID 33961781]; RAN (IntAct/BioGRID) [PMID 28514442, 33961781, 35271311]; RANBP2 (BioGRID) [PMID 33961781]; RANBP3 (BioGRID) [PMID 22939629]; RANGAP1 (BioGRID) [PMID 26344197, 33961781]; RCC1 (BioGRID) [PMID 33961781]; RGPD3 (BioGRID) [PMID 33961781]; RGPD5 (BioGRID) [PMID 33961781]; RGPD6 (BioGRID) [PMID 33961781]; RGPD8 (BioGRID) [PMID 33961781]; RICTOR (BioGRID) [PMID 35973513]; RPAP3 (BioGRID) [PMID 17643375]; RPS6KA6 (BioGRID) [PMID 31678930]; SASS6 (BioGRID) [PMID 26638075]; SOX9 (BioGRID) [PMID 35140242]; SPOP (BioGRID) [PMID 33961781].
RGPD2 interacts with STAT3 (BioGRID) [PMID 35140242]; TACR1 (IntAct/BioGRID) [PMID 28514442, 33961781]; TMPO (BioGRID) [PMID 34079125]; TRIM27 (BioGRID) [PMID 33961781]; U2AF1 (BioGRID) [PMID 33961781]; UBE2I (BioGRID) [PMID 33961781].